GO term: glucose-6-phosphate dehydrogenase activity
Species: Caenorhabditis elegans
Database: Gene Ontology annotations
Description: Catalysis of the reaction: D-glucose 6-phosphate + NADP+ = D-glucono-1,5-lactone 6-phosphate + NADPH + H+.
Identifier: GO:0004345
Synonyms: 6-phosphoglucose dehydrogenase activity; D-glucose 6-phosphate dehydrogenase activity; G6PDH; glucose 6-phosphate dehydrogenase (NADP) activity; glucose-6-phosphate 1-dehydrogenase activity; NADP-dependent glucose 6-phosphate dehydrogenase activity
Parent terms: is a oxidoreductase activity, acting on the CH-OH group of donors, NAD or NADP as acceptor
Aspect: molecular function
Evidence codes: IBA biological aspect of ancestor; IEA electronic annotation; ISS sequence or structural similarity

Genes annotated directly (1):
- gspd-1 (Glucose-6-phosphate 1-dehydrogenase): enables, IEA; ISS; IBA
